Organism: Rattus norvegicus
Source: Rat Genome Database disease ontology annotations
Evidence codes: ISO sequence orthology

Genes annotated directly (4):
- Trpv4 (transient receptor potential cation channel, subfamily V, member 4): ISO from ClinVar PMID:19232556
- Pex7 (peroxisomal biogenesis factor 7): ISO from ClinVar PMID:25741868
- Rpl13 (ribosomal protein L13): ISO from ClinVar PMID:23956136
- Col2a1 (collagen type II alpha 1 chain): ISO from ClinVar PMID:25741868

Further genes annotated to more specific terms (2):
- Prg4 (proteoglycan 4)
- Tbx4 (T-box transcription factor 4)

Disease: Coxa Vara
Hip deformity in which the femoral neck leans forward resulting in a decrease in the angle between femoral neck and its shaft. It may be congenital often syndromic, acquired, or developmental.
Identifier: DOID:9005226
Synonyms: Acquired Coxa Vara; Acquired Coxa Varas; Acquired Coxa Varus; Congenital Coxa Vara; Congenital Coxa Varas; Congenital Coxa Varus
Parent terms: is a Bone Anteversion
Child terms with annotated genes: camptodactyly-arthropathy-coxa vara-pericarditis syndrome (1); ischiocoxopodopatellar syndrome (1)
